Organism: Mus musculus
Source: MSigDB 2026.2.Mm, Mammalian Phenotype Ontology

Members (83):
- Abcb11 (ATP-binding cassette, sub-family B member 11)
- Abcg2 (ATP binding cassette subfamily G member 2 (Junior blood group))
- Acacb (acetyl-Coenzyme A carboxylase beta)
- Acta1 (actin alpha 1, skeletal muscle)
- Adcyap1 (adenylate cyclase activating polypeptide 1)
- Adra1b (adrenergic receptor, alpha 1b)
- Afp (alpha fetoprotein)
- Agl (amylo-1,6-glucosidase, 4-alpha-glucanotransferase)
- Aida (axin interactor, dorsalization associated)
- Atxn2 (ataxin 2)
- Bcs1l (BCS1 homolog, ubiquinol-cytochrome c reductase complex chaperone)
- Cav1 (caveolin 1, caveolae protein)
- Cebpa (CCAAT/enhancer binding protein alpha)
- Crebbp (CREB binding protein)
- Cthrc1 (collagen triple helix repeat containing 1)
- Cyth3 (cytohesin 3)
- Dgat2 (diacylglycerol O-acyltransferase 2)
- Dhtkd1 (dehydrogenase E1 and transketolase domain containing 1)
- Dnajb9 (DnaJ heat shock protein family (Hsp40) member B9)
- Dnajc15 (DnaJ heat shock protein family (Hsp40) member C15)
- Eif2ak3 (eukaryotic translation initiation factor 2 alpha kinase 3)
- Epm2aip1 (EPM2A interacting protein 1)
- Fabp3 (fatty acid binding protein 3, muscle and heart)
- Fgf21 (fibroblast growth factor 21)
- Fnip1 (folliculin interacting protein 1)
- Foxo1 (forkhead box O1)
- Fstl3 (follistatin-like 3)
- G6pc1 (glucose-6-phosphatase catalytic subunit 1)
- Gaa (glucosidase, alpha, acid)
- Gbe1 (1,4-alpha-glucan branching enzyme 1)
- Gck (glucokinase)
- Gckr (glucokinase regulatory protein)
- Gjb1 (gap junction protein, beta 1)
- Gnmt (glycine N-methyltransferase)
- Grb10 (growth factor receptor bound protein 10)
- Gsk3a (glycogen synthase kinase 3 alpha)
- Gys2 (glycogen synthase 2)
- Hacl1 (2-hydroxyacyl-CoA lyase 1)
- Hsd11b1 (hydroxysteroid 11-beta dehydrogenase 1)
- Il6st (interleukin 6 signal transducer)
- Insr (insulin receptor)
- Khk (ketohexokinase)
- Klf15 (Kruppel-like transcription factor 15)
- Lepr (leptin receptor)
- Lifr (LIF receptor alpha)
- Lmna (lamin A)
- Mad2l1bp (MAD2L1 binding protein)
- Man2c1 (mannosidase, alpha, class 2C, member 1)
- Mark3 (MAP/microtubule affinity regulating kinase 3)
- Mir122 (microRNA 122)
- Mlxipl (MLX interacting protein-like)
- Mrap (melanocortin 2 receptor accessory protein)
- Ncoa3 (nuclear receptor coactivator 3)
- Nhlrc1 (NHL repeat containing 1)
- Ninj2 (ninjurin 2)
- Opa3 (optic atrophy 3)
- Osmr (oncostatin M receptor)
- Pcca (propionyl-Coenzyme A carboxylase, alpha polypeptide)
- Pck1 (phosphoenolpyruvate carboxykinase 1, cytosolic)
- Pdk4 (pyruvate dehydrogenase kinase, isoenzyme 4)
- Pex1 (peroxisomal biogenesis factor 1)
- Pex11b (peroxisomal biogenesis factor 11 beta)
- Phkb (phosphorylase kinase beta)
- Pik3c2g (phosphatidylinositol-4-phosphate 3-kinase catalytic subunit type 2 gamma)
- Pik3cb (phosphatidylinositol-4,5-bisphosphate 3-kinase catalytic subunit beta)
- Plau (plasminogen activator, urokinase)
- Pnpla7 (patatin-like phospholipase domain containing 7)
- Ppara (peroxisome proliferator activated receptor alpha)
- Ppp1r3c (protein phosphatase 1, regulatory subunit 3C)
- Ppp1r3g (protein phosphatase 1, regulatory subunit 3G)
- Prkab2 (protein kinase, AMP-activated, beta 2 non-catalytic subunit)
- Pygl (liver glycogen phosphorylase)
- Sc5d (sterol-C5-desaturase)
- Scg5 (secretogranin V)
- Serac1 (serine active site containing 1)
- Slc30a10 (solute carrier family 30, member 10)
- Slc37a4 (solute carrier family 37 (glucose-6-phosphate transporter), member 4)
- Slu7 (SLU7 splicing factor homolog (S. cerevisiae))
- Tub (TUB bipartite transcription factor)
- Twist2 (twist basic helix-loop-helix transcription factor 2)
- Wdfy2 (WD repeat and FYVE domain containing 2)
- Whrn (whirlin)
- Zbtb20 (zinc finger and BTB domain containing 20)

Gene set: MP_ABNORMAL_LIVER_GLYCOGEN_LEVEL
abnormal concentration of a readily converted carbohydrate reserve in liver
Exact source: MP:0012777
